# Tryptophan Degradation WP301

Organism: Saccharomyces cerevisiae
Source: YeastEnrichr library WikiPathways 2018
Set type: genes taking part in a curated pathway

Genes (12):
- ADH2 (alcohol dehydrogenase ADH2)
- ADH4 (alcohol dehydrogenase ADH4)
- ARO8 (bifunctional 2-aminoadipate transaminase/aromatic-amino-acid:2-oxoglutarate transaminase)
- PDC1 (indolepyruvate decarboxylase 1)
- ARO9 (aromatic-amino-acid:2-oxoglutarate transaminase)
- PDC5 (indolepyruvate decarboxylase 5)
- ADH3 (alcohol dehydrogenase ADH3)
- ADH1 (alcohol dehydrogenase ADH1)
- ARO10 (phenylpyruvate decarboxylase ARO10)
- ADH5 (alcohol dehydrogenase ADH5)
- SFA1 (bifunctional alcohol dehydrogenase/S-(hydroxymethyl)glutathione dehydrogenase)
- PDC6 (indolepyruvate decarboxylase 6)
